negative regulation of NK T cell proliferation
Sus scrofa, Gene Ontology annotations

Any process that stops, prevents, or reduces the frequency, rate or extent of natural killer T cell proliferation.

Identifier: GO:0051141
Synonyms: down regulation of NK T cell proliferation; down-regulation of NK T cell proliferation; downregulation of NK T cell proliferation; negative regulation of natural killer T cell proliferation; negative regulation of natural T cell proliferation; negative regulation of NK T lymphocyte proliferation
Parent terms: is a negative regulation of alpha-beta T cell proliferation; is a negative regulation of NK T cell activation; is a regulation of NK T cell proliferation
Regulates: negatively regulates NK T cell proliferation
Aspect: biological process
Evidence codes: IEA electronic annotation

Genes annotated directly (1):
- ZBTB7B (zinc finger and BTB domain containing 7B): involved in, IEA
